Gene set: papillary thyroid cancer cell
Species: Homo sapiens
Database: Harmonizome dataset TISSUES Text-mining Tissue Protein Expression Evidence Scores
Description: Cancer that forms in follicular cells in the thyroid and grows in small finger-like shapes. It grows slowly, is more common in women than in men, and often occurs before age 45. It is the most common type of thyroid cancer. (BRENDA Tissue and Enzyme Source Ontology, BTO_0003152)
Set type: tissue
Association: protein-tissue associations from automated text-mining of biomedical literature
Measurement: association by text-mining

Genes (60):
TPCN1 RET PTCH1 NNMT SLC5A5 NIM1K GOLGA5 PAX8 CCDC6 IGHG1 PRRX1 BRAF CTSV NKX2-1 HNF1B PIAS3 TG ATF1 PIAS1 PI3 TNFRSF10A VEGFD MIR222 ADORA3 LEPR
CD207 HNF1A TNFRSF10B TSHR MIR221 ALCAM SIRT3 AKT1 USF2 PXN LGALS3 EPHB4 SMAD4 SOCS1 ATG7 MIR17 USF1 CCN2 RPIA ACTA1 SLC26A4 TNFSF10 FOXA2 KAT5 CASP3
TNF GADD45A AICDA TGFB1 MAPK9 ADAM17 FGFR3 ITGB1 CDH1 SPP1
